Gene set: GOBP_NEGATIVE_REGULATION_OF_SMALL_MOLECULE_METABOLIC_PROCESS
Species: Homo sapiens
Database: MSigDB 2026.2.Hs, GO biological process
Description: negative regulation of small molecule metabolic process
Exact source: GO:0062014

Members (120):
- ACACB (acetyl-CoA carboxylase beta)
- ACADL (acyl-CoA dehydrogenase long chain)
- ACADVL (acyl-CoA dehydrogenase very long chain)
- ACMSD (aminocarboxymuconate semialdehyde decarboxylase)
- ACTN3 (actinin alpha 3)
- ADIPOQ (adiponectin, C1Q and collagen domain containing)
- AKR1C3 (aldo-keto reductase family 1 member C3)
- AKT1 (AKT serine/threonine kinase 1)
- ALDOB (aldolase, fructose-bisphosphate B)
- AMDHD2 (amidohydrolase domain containing 2)
- ANGPTL4 (angiopoietin like 4)
- APOC1 (apolipoprotein C1)
- APOC3 (apolipoprotein C3)
- APOE (apolipoprotein E)
- APPL2 (adaptor protein, phosphotyrosine interacting with PH domain and leucine zipper 2)
- ATCAY (ATCAY kinesin light chain interacting caytaxin)
- ATP2B4 (ATPase plasma membrane Ca2+ transporting 4)
- ATP5IF1 (ATP synthase inhibitory factor subunit 1)
- BMP2 (bone morphogenetic protein 2)
- BMP5 (bone morphogenetic protein 5)
- BRCA1 (BRCA1 DNA repair associated)
- C1QTNF12 (C1q and TNF related 12)
- C1QTNF3 (C1q and TNF related 3)
- CBFA2T3 (CBFA2/RUNX1 partner transcriptional co-repressor 3)
- CEACAM1 (CEA cell adhesion molecule 1)
- CH25H (cholesterol 25-hydroxylase)
- CHLSN (cholesin)
- CLK2 (CDC like kinase 2)
- COP1 (COP1 E3 ubiquitin ligase)
- CRY1 (cryptochrome circadian regulator 1)
- CYP7A1 (cytochrome P450 family 7 subfamily A member 1)
- DCAF5 (DDB1 and CUL4 associated factor 5)
- DGAT2 (diacylglycerol O-acyltransferase 2)
- DKK3 (dickkopf Wnt signaling pathway inhibitor 3)
- DKKL1 (dickkopf like acrosomal protein 1)
- EP300 (EP300 lysine acetyltransferase)
- ERFE (erythroferrone)
- ERLIN1 (ER lipid raft associated 1)
- ERLIN2 (ER lipid raft associated 2)
- ETFBKMT (electron transfer flavoprotein subunit beta lysine methyltransferase)
- FANCD2OS (FANCD2 opposite strand)
- FBP1 (fructose-bisphosphatase 1)
- FGF19 (fibroblast growth factor 19)
- FIS1 (fission, mitochondrial 1)
- FLCN (folliculin)
- GCK (glucokinase)
- GFI1 (growth factor independent 1 transcriptional repressor)
- GGCX (gamma-glutamyl carboxylase)
- GIT1 (GIT ArfGAP 1)
- GLS (glutaminase)
- HDAC4 (histone deacetylase 4)
- INS (insulin)
- INSIG1 (insulin induced gene 1)
- KAT2A (lysine acetyltransferase 2A)
- KIF12 (kinesin family member 12)
- KLHL25 (kelch like family member 25)
- MARCHF6 (membrane associated ring-CH-type finger 6)
- MFSD2A (MFSD2 lysolipid transporter A, lysophospholipid)
- MIR132 (microRNA 132)
- MIR185 (microRNA 185)
- MIR204 (microRNA 204)
- MIR21 (microRNA 21)
- MIR27A (microRNA 27a)
- MIR27B (microRNA 27b)
- MIR30C1 (microRNA 30c-1)
- MIR33A (microRNA 33a)
- MIR342 (microRNA 342)
- MIR548P (microRNA 548p)
- MIR675 (microRNA 675)
- MIR766 (microRNA 766)
- MIR98 (microRNA 98)
- MST1 (macrophage stimulating 1)
- MTCL2 (microtubule crosslinking factor 2)
- NCOR1 (nuclear receptor corepressor 1)
- NFKB1 (nuclear factor kappa B subunit 1)
- NR0B1 (nuclear receptor subfamily 0 group B member 1)
- NUPR1 (nuclear protein 1, transcriptional regulator)
- PARP1 (poly(ADP-ribose) polymerase 1)
- PFKFB1 (6-phosphofructo-2-kinase/fructose-2,6-biphosphatase 1)
- PGK1 (phosphoglycerate kinase 1)
- PGP (phosphoglycolate phosphatase)
- PIBF1 (progesterone immunomodulatory binding factor 1)
- PID1 (phosphotyrosine interaction domain containing 1)
- PLEK (pleckstrin)
- PLIN5 (perilipin 5)
- PPARA (peroxisome proliferator activated receptor alpha)
- PPP2CA (protein phosphatase 2 catalytic subunit alpha)
- PRKACA (protein kinase cAMP-activated catalytic subunit alpha)
- PRMT3 (protein arginine methyltransferase 3)
- PROX1 (prospero homeobox 1)
- RD3 (RD3 regulator of GUCY2D)
- REST (RE1 silencing transcription factor)
- SCAP (SREBF chaperone)
- SIK1 (salt inducible kinase 1)
- SIRT1 (sirtuin 1)
- SIRT4 (sirtuin 4)
- SIRT6 (sirtuin 6)
- SLC22A13 (solute carrier family 22 member 13)
- SNAI1 (snail family transcriptional repressor 1)
- SNAI2 (snail family transcriptional repressor 2)
- SOX9 (SRY-box transcription factor 9)
- STING1 (stimulator of interferon response cGAMP interactor 1)
- TCF7L2 (transcription factor 7 like 2)
- TIGAR (TP53 induced glycolysis regulatory phosphatase)
- TP53 (tumor protein p53)
- TRIB3 (tribbles pseudokinase 3)
- TRIM63 (tripartite motif containing 63)
- TSPO (translocator protein)
- UBR4 (ubiquitin protein ligase E3 component n-recognin 4)
- UGT1A1 (UDP glucuronosyltransferase family 1 member A1)
- UGT1A10 (UDP glucuronosyltransferase family 1 member A10)
- UGT1A3 (UDP glucuronosyltransferase family 1 member A3)
- UGT1A4 (UDP glucuronosyltransferase family 1 member A4)
- UGT1A6 (UDP glucuronosyltransferase family 1 member A6)
- UGT1A7 (UDP glucuronosyltransferase family 1 member A7)
- UGT1A8 (UDP glucuronosyltransferase family 1 member A8)
- UGT1A9 (UDP glucuronosyltransferase family 1 member A9)
- USP7 (ubiquitin specific peptidase 7)
- WDTC1 (WD and tetratricopeptide repeats 1)
- WNT4 (Wnt family member 4)
